# MP1 precursor

Organism: Drosophila melanogaster
Source: FlyBase phenotype annotations (phenotypic class, or the anatomical structure affected)

Unpaired precursor cell that divides once, during embryonic development, to produce two MP1 interneurons.

Genes whose perturbation gives this phenotype (1):
- sim (single-minded): sim<4> PMID:3345559; sim<2> PMID:3345559; sim<1> PMID:3345559; 1 more

Identifier: FBbt:00001427
Synonyms: midline precursor 1 neuron
Parent terms: is a embryonic neuroblast; is a somatic cell of ectoderm; part of mesectoderm
